GO term: embryonic heart tube development
Species: Rattus norvegicus
Database: Gene Ontology annotations
Description: The process whose specific outcome is the progression of the embryonic heart tube over time, from its formation to the mature structure. The heart tube forms as the heart rudiment from the heart field.
Identifier: GO:0035050
Parent terms: is a tube development; is a epithelium development; part of heart development; part of embryonic organ development
Child terms with annotated genes: embryonic heart tube morphogenesis (65); embryonic heart tube elongation (1); embryonic heart tube left/right pattern formation (7)
Aspect: biological process
Evidence codes: IEA electronic annotation; ISO sequence orthology; ISS sequence or structural similarity

Genes annotated directly (4):
- Edn1 (endothelin 1): involved in, IEA; ISO
- Plxna4 (plexin A4): involved in, IEA; ISO
- Apela (apelin receptor early endogenous ligand): involved in, ISS; IEA
- Nkx2-6 (NK2 homeobox 6): involved in, IEA; ISO

Genes annotated directly: acts upstream of or within, ISO (23):
Abcg2 Ctnnb1 Fgf8 Foxc1 Foxc2 Gata4 Gja1 Gja5 Greb1l Hand1 Hhex Ift54 Med1 Nckap1 Nkx2-5 Nodal Pcnt Slc8a1 Sox17 Sox18 Tbx20 Tbx3 Tmem94

Genes annotated directly: involved in, ISO (6):
- Mef2c (myocyte enhancer factor 2C)
- Ednra (endothelin receptor type A)
- Ift122 (intraflagellar transport 122)
- Chrd (chordin)
- Cdc42 (cell division cycle 42)
- Ece1 (endothelin converting enzyme 1)

Further genes annotated to more specific terms (58):
Acvr1, Aplnr, Arl13b, Asb2, C2cd3, Ccdc39, Ccdc40, Cfc1, Cimap3, Cited2, Dll1, Dnaaf1, Dnaaf19, Dvl1, Dvl2, Eng, Folr1, Foxh1, Hand2, Hes1, Hif1a, Ift172, Ift38, Ift52, Ift57,
Ihh, Invs, Kdm2a, Kif3a, Lbx1, Lrp6, Megf8, Mesp1, Mib1, Mical2, Notch1, Notch2, Noto, Nphp3, Ovol2, Pitx2, Psen1, Ryr2, Shh, Smad3, Smo, Srf, Stil, Sufu, Tead1,
Tead2, Tgfbr2, Tmed2, Vangl2, Wnt3a, Wnt5a, Yap1, Zic3
